# carcinoma cell line

Organism: Homo sapiens
Source: Harmonizome dataset TISSUES Text-mining Tissue Protein Expression Evidence Scores
Set type: tissue
Association: protein-tissue associations from automated text-mining of biomedical literature
Measurement: association by text-mining

Genes (1646):
ESR1, TP53, EGFR, CASP3, ERBB2, AKT1, BAX, ABCB1, CCND1, CDH1, ANXA5, CDKN1A, PARP1, CASP8, BIRC5, CASP9, JUN, BCL2L1, TNFSF10, MMP9, CDK2, MMP2, CCNB1, TOP1, SRC,
PGR, HRAS, PTGS2, HDAC9, TNF, ABCG2, PCSK9, MTOR, CDK1, CDK4, ESR2, H2AX, CD44, ERBB3, CXCL8, STAT3, IGF1R, NFKBIA, KRAS, TYMS, HSP90AA1, CALCOCO2, FN1, IGF1, XIAP,
CASP7, PLAU, NRAS, ATP2C1, TGFB1, BCL2, CYP1A1, MUC1, PTEN, HIF1A, CHEK1, ABCC3, AHR, IL1B, VEGFA, CDC25C, PCNA, RAC1, FOS, HSPA4, RAC3, TF, MUC5B, OCLN, MDM2,
TJP1, ATM, PRKDC, AKR1B1, IGHV3-30, SI, HNRNPC, PLK1, CFTR, H3-3B, H3-3A, CTSD, H3-7, CDKN2A, BRCA1, HDAC1, GSTA1, MAPK8, BECN1, SP1, HNRNPDL, DIABLO, CDC42, GSTA2, GSTA4,
MET, TERT, GSTA3, CYP1B1, EIF2AK3, ABCC1, ZHX2, MUC2, STAT1, TFRC, CA9, MAPK3, HNF4A, DNMT1, FASLG, CD24, CDK6, VDR, PPARG, CDKN1B, AIFM1, ZEB1, MMP7, SRSF1, BCL2L11,
ICAM1, CAT, SMAD4, MYC, ALB, AURKB, NR3C1, CAV1, DNMT3B, INS, RB1, CDC25A, NQO1, ALPG, NUCLEOLIN, GSTP1, ALPL, IL6, ALPP, SOD2, GLB1, RPS6KB1, DNAH8, TFF1, AR,
TXN, BUB1B, IFNA1, PXN, RAD51, CDH2, DNTT, MAPK14, PTPA, GJA1, CLDN1, RNASEH2A, FADD, ERBB4, CLDN7, NR1I2, PROM1, BIRC2, TSPO, AREG, MIR21, EPCAM, MCRIP2, ODC1, ABCC2,
F2, GADD45A, LGALS4, RELA, XPO1, TNFRSF10B, SEBOX, CSN1S1, FTH1, CREB1, CDX2, IGFBP3, PRDX5, SMAD2, CXCL12, ERCC1, MAP4, PTPN11, FURIN, GAPDH, BIRC3, PLG, MRPS7, TNFRSF1A, H4C13,
DHFR, H4C16, CLDN4, DDIT3, PPIG, CYP3A4, KRT8, HSF1, DECR1, H4C3, H4C2, H4C1, H4C6, H4C5, H4C4, H4C12, H4C11, H4C9, H4C8, H4C15, H4C14, FTL, EIF4EBP1, TYMP, ACTB,
TIMP2, PTPN12, ACTG1, CDC25B, GPER1, FGF2, CTNNB1, CSK, FLT1, MMP14, MMP1, JAK2, CXCR4, STK11, SKP2, ELAVL1, CRYZ, CASP2, CALM1, GRP, CALM3, GPX1, CALM2, SLC15A1, MVP,
GRB2, TIMP1, EIF3A, PTPRD, EGR1, PAK1, CA7, RASSF1, SRSF2, APAF1, EIF4E, YY1, EZR, ETS1, CD55, FASN, KDR, GTF3C1, NPM1, SMAD3, PTHLH, LOX, BDP1, NME1-NME2, CEACAM6,
NME2, ATG5, EEA1, CTNND1, KRT18, ANXA2, HNF1A, DPP4, NFIC, CARD17P, EIF2S1, ITGA2, CEACAM1, HMOX1, PRKN, FOXM1, CCND3, XRCC6, IRS1, EIF4G1, BRCA2, AKT2, IKBKB, HDAC6, GPX4,
CTTN, NFIX, MUC4, HBEGF, HNRNPA1, TUBA1A, CDK9, GTF2B, CD4, GREB1, CTSB, MAP1LC3B, IL2, TOP3A, IRF1, CASP6, MLH1, VEGFC, RARB, PIK3CA, GSK3B, WEE1, TXNRD1, PABPC1, HSPA8,
COIL, GPX5, CDC20, HDAC3, FHIT, RNASE1, RARS1, EIF4B, REL, NTS, NPC1L1, PTBP1, AXIN1, S100A4, RHOB, PDCD4, SIRT1, TOB1, NOTCH1, RALA, CENPE, MX1, ALPI, ARSH, APOB,
IL1A, TAT, RNASEL, DEFB4A, SELE, XPA, PRDX1, MMP10, CCL2, MAP2, MSH2, PCSK7, PLCG1, IGF2, SLC35A2, SLC2A1, BSG, NFIA, DDB2, TFF3, NUMA1, GJB2, JAK1, NFIB, CSF2,
PTPN3, DUS2, F2RL1, ENDOG, INSR, ANXA1, ARF6, HGF, CREBBP, BUB1, SFN, PHB2, KAT5, UGT1A1, IFNB1, MAPT, TNS1, FOXA1, CCN5, CDK7, BIRC7, LGALS7, ETV4, UGT1A6, IGFBP2,
LAMP1, RPS6, TLR4, ELANE, DDX19B, CHKA, RHAG, PKN1, SRF, CCL20, SST, CENPC, H2AC20, HLA-A, XBP1, H2AC18, H2AC19, HDAC2, PTPN13, AK6, SYNE1, JUP, HEATR6, SNAI1, FGF1,
NFE2L2, LTF, THBS1, NDRG1, VIP, GAST, YBX1, SPHK1, CEACAM5, MCM3, PML, PIGR, TGFBR2, TGFB2, CASP4, KEAP1, ID1, MAP2K1, CBL, OGG1, ALOX5, CALR, MCM7, BRMS1, SLC46A1,
DCK, TWIST1, BRMS1L, VCL, CCNE1, ABCC4, C19orf48P, HBE1, FBLL1, LGALS3, GDF15, HSP90B1, BIK, ATR, CUL1, GLI1, GSN, SLC11A2, LIG1, H2BC7, H2BC4, MAPK1, UGCG, PPARA, BBC3,
ATF3, MAPK9, USF1, NUP153, H2BC9, FOLR1, H2BC5, MGAT5, TLR5, HNRNPA2B1, TGOLN2, DNASE1, GSTM2, FOSL1, COL18A1, GOLGA4, H2BC1, PTGES, ZEB2, CASP10, F3, CD46, EPHA2, MYLK, TBP,
PELP1, HMGA1, H2AC17, NR1H4, H2AZ2, BNIP3, HBA1, H2AC11, H2BC26, H2BC18, TNFRSF10A, MIR221, HBA2, HK2, GJC1, HSD17B1, CSNK2A1, RPS6KA1, MSN, H2AC8, H2AC4, MACROH2A1, TOP2B, TFAP2A, RCC1,
DIRAS3, CCKBR, H2AC14, H2AC7, ATF6, H2AC12, H2AJ, ENO1, XPC, PLEK, MACROH2A2, E2F1, SMARCA4, ILK, TLR2, MIR17, TYRO3, CFLAR, UPF1, IQGAP1, HSD17B1P1, TRAF3, SLC16A1, H2AB1, H2AB2,
HMGA2, SNX1, TBX1, HLA-B, ADAM17, HNRNPK, UGT1A9, DDB1, P4HB, ESRRA, LCT, KRT19, PI3, ITGB1, DACH1, RET, CANX, BMI1, PLD2, MGAM, NOX1, CXCL10, MGMT, NDUFC2, LPA,
JUND, SLCO2B1, SAT1, CCN1, WWOX, ERCC5, PDZD4, MCM4, SMUG1, MRE11, KIF11, IRF3, SLC36A1, ERVW-1, CDX1, NCOA1, UGT1A10, KAT2B, SNRNP70, MTA1, FGFR2, SPP1, LGALS1, B3GAT2, APC,
LIG4, DICER1, USF2, CD82, POLI, NBPF10, SERPINB1, CENPF, ATF4, CYP1A2, NTSR1, BAG1, OR2AG1, SLC5A5, PTPN1, ABCA1, ATG7, TGM2, SQSTM1, SLC29A1, LEP, NHERF1, PKM, TOP2A, RDX,
RRM1, KLF4, STS, TSG101, RARA, HSPD1, CTRL, HPSE, M6PR, RPSA, SDC1, SULT1A1, HPGDS, MMP3, DNM2, TCF3, SKP1, LMNA, CDC6, DNMT3A, ZBTB10, PTGS1, UNG, RUNX3, ALDH3A1,
PTGER4, MTDH, CXADR, FBXO17, FGFR1, UGT1A8, EZH2, PHB1, SERPINE1, GRB7, PBK, COPS5, PRIM1, SOX2, PRMT1, IL4, ANG, CARM1, KPNA2, RPA2, GRPR, SULF1, PRKD1, STAT5B, PPP2CA,
RFC2, NANOG, PLA2G1B, CTCF, AGO2, SDC2, ERN1, MBTPS1, BCKDHB, EML4, TXNL1, CLDN3, TAP1, TFF2, MAP3K5, RPP38, ANK1, SARS1, CCNA2, PPP1R10, NCOR1, LEF1, TRADD, MMP11, RACK1,
MIR10B, TGFBR1, GSR, RPA1, MIR145, PVR, STAT6, SNAI2, CTSS, CXCL1, HNF1B, ZW10, IGF2R, AKR1C1, WNT3A, MYCL, UBTF, CLSPN, SSTR2, WNT5A, PSMC6, UGT1A5, MKI67, IGFBP5, ANPEP,
RXRA, RBM5, ALOX12, EPS15, MYO5B, UGT1A3, PRMT5, B4GALT6, XAF1, CIP2A, CD59, APOA1, BCAR3, FSCN1, RAN, SLCO1B3, PARG, RIGI, DNAJB1, HSPB1, AXL, MMUT, EMD, UBE2H, TAF2,
TLR3, FGF7, NF1, ST6GAL1, HMGB1, NOTCH4, RAD50, STX2, PPM1D, ALDH1A1, UGT1A4, CDA, ENOX2, MCM2, RNPS1, SULT1E1, AHRR, PCBP2, LIMK1, ANXA4, CCNE2, MTTP, BUB3, SLC25A26, SREBF2,
MIR203A, EEF1A1, CD86, CADM1, RAD9A, HPGD, ARF1, GPX2, HNRNPM, ATF2, ADCY2, SLC2A2, RAB11FIP1, DKK1, RAC2, IL32, PGRMC1, PPIA, STAT2, TFAM, LIG3, XRCC1, AKR1C2, IFNA2, POLDIP3,
SOCS3, FPGS, WNT2, SLC10A2, EIF2AK2, NRP1, HMGCR, CCNA1, EEF2, UGT1A7, SRPK1, AURKA, CTSL, DUT, E2F4, SMPD3, ALK, SLCO1B1, POLD4, PLAT, UPRT, STMN1, ST8SIA2, CCNT1, RAB5A,
TK1, ST14, PLEKHG6, IL24, MAP2K4, CBS, DPYD, LPAR2, CD79A, DAB2, IGFBP7, CRK, MAPKAPK2, PEX6, VCAM1, MAP2K3, DAP, TAF8, PGK1, PTK6, GNRH1, EIF5A, DLC1, PFKFB3, KNG1,
STX1A, CSE1L, CXCL5, PPP1CA, CCNG2, FUT3, NEDD9, OGT, BBOX1, DROSHA, GZMB, PUF60, ITGB4, RRM2, CBX5, MMP13, MIR222, CDCP1, DCTN1, NHERF2, HEXIM1, NDRG2, PCCA, CCND2, S100P,
RECK, MAP3K20, NFKBIB, PTTG1, BAK1, SCARB1, HDAC8, BTG2, MTAP, CDC7, POR, PLK2, CENPB, MUC3A, G6PD, MUC6, AKT3, KHDRBS1, SLC22A1, RNGTT, ARHGEF1, NONO, RTCA, PLEKHB1, CALCA,
SET, DAXX, DSP, DYRK1B, RNASEH1, PLA2G4A, RAB25, CIITA, CD63, RIPK1, ZNF143, RAD17, GADD45B, LCK, PDCL2, TCN2, BCAR1, SMARCA2, LDLR, PFN1, HSD17B6, EFNA1, RPTOR, LDHA, UBE3A,
NR1I3, XRCC4, ARNT, PRL, MSLN, CETN2, SULF2, MYCBP, PCSK6, SDC4, GKN1, NDC80, LGALS3BP, CD40, CDK8, NKX2-1, F11R, RGS19, CA2, FANCD2, CD80, ITGA3, RFC3, CD9, HMGB2,
ING1, PPP1R12A, PPP1R1C, ST3GAL1, NEK2, SPINT1, VCP, NTHL1, GART, SGK1, WWP1, CIB1, EREG, PPP1R15A, TIAM1, RELB, MYD88, BAG3, MFN2, DNAJA1, PRF1, ABCC5, PEBP4, TFB2M, HELB,
SUMO2, CCR5, CDT1, SMAD7, UBE2S, THEMIS2, CLCA1, SLC1A5, CAST, MIR22, ROCK1, KDM1A, POLRMT, GATA6, SUMO3, ST3GAL3, FKBP4, HFE, RBBP4, RBP2, TNC, TMX2, CDH11, CXCR2, ST3GAL4,
PRDX6, HNRNPD, BNIP3L, MAGOH, ETS2, CILK1, DKK3, MTERF1, WNT1, NUP107, RPP30, CCN2, HEPH, GNRHR, TRPV6, IDO1, SCX, CD34, PCBP1, LAP3, JAK3, IGFBP6, HSD17B2, CCL5, TKTL1,
VASP, PTK2, TGM1, TP53AIP1, NOTCH3, KLF5, STK3, SLC6A6, SLC25A16, HDGF, MIR183, HNMT, HIC1, NOS2, UBE2K, BCL2L12, RFC5, TPM1, HAS3, PPARD, MACROD1, HRH1, ACP3, HDAC4, PEPD,
ARHGAP1, RTN4R, UPP1, FOLR2, AFP, RECQL, MAGOHB, TPI1, SLC26A3, MFGE8, CA4, INCENP, SFRP1, TWNK, MAP7, SPHK2, SLC39A4, KLK10, NCBP2, KLF10, CRYGC, KLK3, MIR210, CYP24A1, ERCC2,
MYB, HNRNPL, TRIM25, ITGAV, XRCC5, NCOA3, SNCG, NCOA2, LY96, PLK3, B2M, RAD23B, S100G, TPT1, SMPD1, TOPBP1, HCFC1, MTF1, CCNH, ERCC4, PRLR, SLBP, CCNC, CFAP20, FOXO1,
TOMM7, FYN, RASA1, HPD, BMP2, MT2A, PSEN2, MIR31, ENPP7, LTBR, ERP29, CFL1, TIMP3, LYN, CDKN1C, MYBL2, PEBP1, LMNB1, P2RY2, LYZ, RFC4, GJA8, RAD51C, FUT6, LMAN1,
RAB21, MIR26B, LAMTOR5, GIPC1, PKD1P6, SLC5A6, HSF2, WIF1, SLC29A2, STC1, STARD13, L1CAM, LETM1, PTS, RAB31, MICA, BANF1, RAP1A, PSPC1, CAMP, SELENOS, KHSRP, SDHAF2, ZC3HC1, CASR,
FANCF, CYP27B1, ENPP2, TYR, SLC28A1, CSNK2B, SATB1, MDC1, HTRA2, JAG1, PRMT2, MX2, TFB1M, MIR214, ASGR1, AP2M1, LGR5, ROCK1P1, HSP90AB1, STK26, KCNN4, ABCF2, ACTN4, SFTPC, GABPB1,
TJP2, BTC, CHMP4A, MCL1, CCNB2, ZNF217, ACO1, ITGA6, GLI2, HAMP, NECTIN1, NUP98, UHRF1, MSH6, RAB1B, ARHGDIA, RBMS1, FBXW7, EBAG9, SRSF3, ADARB1, TRPM7, HLA-DMA, CHRNA4, GUSB,
ARHGAP18, CAMKK2, LALBA, NR2F2, ISG20, YWHAE, WRN, U2AF2, SESN2, POP4, HSPA5, MECOM, GMNN, FEN1, GKN2, RAB6A, SCGB1A1, MIRLET7C, DNAJC6, ARF3, SNORA29, PTMS, MYLK3, MARVELD2, ASGR2,
EEF1A2, CCR4, STN1, TPX2, MECP2, NR0B2, SERPINB5, AKAP12, CAPRIN1, IRS2, MST1, TPM2, NFE2, TENT4A, RBL2, APOC3, PDGFB, NMBR, IGFBP4, SEZ6L, AMFR, CPSF1, TRIM24, CHPF, MAP3K11,
HMGB3, CCL13, HINT1, PLSCR3, ANGPTL4, SIAH1, PAOX, GUCY2C, IL22RA1, GLO1, ACKR5, THRA, GRN, UBR5, HBB, HAS2, ADAM10, MCRS1, RPP14, CYBRD1, GSTM1, CDSN, TRIM31, YBX3, TXNIP,
PKD1, ST13, PKLR, HPRT1, MYO18B, ATIC, CPSF3, SAFB, RPS6KA5, ALDH1L1, UCK2, EDNRB, CBR3, HK1, ADRB2, LCN2, S100A7, OSBPL2, FUT4, SAR1A, POU2F1, RPN1, TYK2, SHBG, MIF,
ZNF703, MAP2K2, DTYMK, AKR1C3, PDCD5, SHH, ISG15, CYP26A1, ADA, NIN, CYP2D7, SHMT1, STX8, AP1M2, TNIK, DDX47, RANBP1, SSB, BRD4, GTF2F1, SLC25A6, AXIN2, BAD, TDG, ADH5,
PRMT6, ABCB4, BMP6, TJP3, TNFRSF1B, XRCC3, MGST1, CALU, PDGFRB, RAB8A, SRSF5, MT1G, MED19, SLPI, UBE2D2, DDX6, HGS, PTPRJ, IGFBP1, ABCE1, GRIP1, TACC3, SLC16A4, CYP2D6, MUC16,
AQP3, MCM5, COMT, TAGLN, ATP7A, SREBF1, RAD21, TERF1, DDR1, LEPR, TPD52, PPP1CB, RFC1, ING4, TNFRSF21, IL17C, MIER1, ITGA5, SMPD2, MIR192, TRAF6, FLOT1, XRN1, SOCS2, FHL2,
CERS5, CAV2, PAK2, OGFR, RAP2B, RNH1, HSPA9, PDZK1, HMGN2, CRYAB, MIR146A, AGR2, LAMP2, NOXA1, NFYA, ITGA9, ATG12, TAGLN2, PPP5C, TICAM2, POLD3, CCK, DCTN2, NGF, NPR1,
CDC37, SLC31A1, AKR1B10, RANBP2, CDK5, FECH, RAB22A, NUF2, TNFRSF6B, STAT5A, CXCR1, SLCO1A2, FGFR3, WT1, ATXN1, NUP214, GSTM3, NEDD4, RNASET2, EHD1, KLRK1, ACE2, RBBP8, TOLLIP, VAV2,
GEMIN4, VDAC1, SLC44A1, PRIMA1, CEBPD, SLC16A3, ARHGAP35, NCAM1, CLU, PFKFB4, EP300, RARG, CHFR, PPP2CB, GGT1, DUOX1, CTCFL, GSTT2, SP6, MAZ, DES, TAB1, GJB1, RAE1, GGT2P,
ITGB6, KLK6, SLC40A1, RPP25, NHERF4, ZBTB7A, GNRH2, PTCH1, CT47A9, SFPQ, TNFRSF11B, CERS6, UGT2B7, SCNN1A, MIR98, GPR162, TGFB3, GSTT2B, MFN1, YPEL3, PLA2G2A, IL10, EPHB6, RAB11A, RPL29,
HOXB7, RIN1, REST, BST2, ARID1A, MARCKS, EEF1A1P6, MUC17, RNF115, ZWINT, APOA4, DBF4, CPB1, GLRX, BARD1, BRS3, HSPA1A, TSC2, FGF4, MIR19A, DCP2, SGO1, MIR100, GJA3, NRIP1,
CCNDBP1, SLC19A3, PAIP2, SULT1A4, MMP12, KIF5B, TNFAIP3, ZNF79, FABP6, TLR9, CYB5D2, SIRT2, UCK1, MIS12, LATS1, NME1, LMNB2, CYP2B6, PNPT1, TEN1, UCKL1, E2F3, HGFAC, ACO2, SP100,
SLC19A2, DSG2, TOX, STX3, B4GALT1, MAPK11, ANXA3, CMTM1, EIF4H, NRG1, STC2, PIP5KL1, ZNF224, SLC6A4, PPP6C, IL13, PDPK1, CNTLN, LBR, TMPRSS4, GJA4, CLDN6, CHAF1A, MMP17, DUSP1,
FBXW5, MARS1, TMCC1, GORASP2, CBR1, PMS2, ADPGK, SH2D3A, KISS1, EPHB4, ONECUT3, RPLP0, ABCA3, KIF23, PSMC5, SRPRB, TM4SF1, CRKL, CAMK2G, RPP40, TRIM21, ST6GALNAC1, OSM, IRF9, NBPF15,
SMO, ZNF10, BCL2L2, CEL, IRAK2, SOX4, CUL3, GTF3A, TEK, HLA-C, WARS1, CTSC, DOCK1, MT1X, CENPH, IRF2, SERPINB6, CD74, PPP1CC, TUSC1, IFNGR1, PLK4, ELF3, SERPIND1, NGDN,
MICU1, PPP4C, HLTF, TNFRSF10D, RAB34, SELP, PLAAT4, CEBPB, DCTPP1, DUSP6, SOS1, YWHAB, CD40LG, KRT7, CDC45, CCDC88A, ITPR3, PLS1, SERPINA1, SDF4, AMD1, CD58, SULT1C3, CCDC6, E2F6,
CLIC1, FXYD3, TOMM20, MARK2, IPO7, YES1, DDX21, TFAP2C, SLCO4A1, HNRNPU, DDIT4, EPOR, CDKN2B, TMSB4X, PDS5B, POLH, RICTOR, CLCA2, IL18, ADAM9, FCHO2
